Gene list: TGW
Species: Homo sapiens
Database: Harmonizome dataset GDSC Cell Line Gene Expression Profiles
Set type: cell line
Association: gene-cell line associations by differential expression of gene across cell lines
Measurement: gene expression by microarray

High expression (626):
SMARCD1, KSR1, IDS, GRIK5, ATP6V0A1, CSNK1E, GLRA1, EIF4ENIF1, DOK4, ENTPD2, DCHS1, KDM6B, EIF3L, CLASP1, FBXO42, PTDSS2, GDI1, CELF3, APC2, GRK3, TONSL, SV2C, ZNF629, SPG7, SPTBN2,
TBX2, ZNF764, RPL37A, CNGB1, TUT1, KATNB1, FAIM2, TLE4, SYNPO2, RUNDC3A, NKAIN1, OR2B2, DBNDD1, SETD1B, RNF17, MAB21L2, PCBP4, ADAM3A, SET, DGCR8, STAB2, OPRL1, ELAVL4, ITFG2, PPP2R5B,
HNRNPA3P1, LMBR1L, MAPK8IP1, CIAPIN1, CS, NAG18, MAPK8IP2, KIF5A, DUSP8, STAC, SNAPC4, CHRNB4, PANK2, ZNF214, NUP188, RBFOX2, SCAMP5, GNAZ, MORF4L2, SF3A1, KLHDC4, ADAM29, MYT1, CHRM2, GTPBP3,
CIRBP, TOP3B, MPST, TP53BP1, CARS1, SOX12, ARID3B, MED22, ACLY, CBX2, ISL1, DPYSL4, FUT5, OR1A1, PFAS, RPL27A, PATZ1, CASZ1, DRC4, KLHL25, PSD, PI4KA, TLX2, SYT5, THOC5,
ZNF74, ZFHX3, CABIN1, RAB3A, GGA1, HAND2-AS1, SLC13A1, NOC4L, GPC6, CDON, PPP1R3A, CFL1, OTUB1, ZSCAN2, NCAPH2, GNB1, EPS15L1, SCN3B, RALGDS, NCAN, NSMF, TUBA1A, ACVR2B, TLL1, ATP1A3,
KIF5C, NRXN2, HAND2, PRPH, GNAO1, FNDC8, LUZP2, KCNJ1, SLC7A6, FKBP6, TUBGCP4, YARS1, CALR, GFRA2, GHRHR, WNT8B, PCGF1, ZFYVE9, ACHE, B4GALNT1, CHGA, AMHR2, MYOD1, MAGEB4, NPY2R,
SLC4A5, TRPC5, PHOX2A, TMEM132A, CRABP1, FCAR, LTK, PKD2L2, TIPRL, RNF2, FXR2, HOXD3, SLC25A22, ALG12, GIT1, BPESC1, AHSP, SMARCA4, MVB12B, CAMKV, FSTL4, CYRIA, GAL, S1PR2, SBF1,
ENPP3, PRM2, APBA2, TGM4, TRGV7, SLC17A2, GARNL3, CHRNA4, HIC2, HBZ, ATAD3A, SGSM2, CRYGC, TRIM3, PTGER1, TTC12, LENEP, VEGFD, OR1G1, MED25, SLC5A5, ABCA2, ZNF358, PICK1, DCX,
KCTD17, GFOD2, SKP2, H3C1, MAPRE1, LRRN3, FEV, ZER1, NAP1L4, CCDC87, PLXNA3, MINAR1, NBEA, SPAG8, CEND1, NCS1, AANAT, GPR68, PCGF2, RTN1, SLC7A1, PEMT, CENPT, ZBTB39, OSBPL7,
NTRK3, HNRNPA1, PPP6R2, CRYBB2, HTR4, KCNK10, POU6F2, CCL1, TRH, ZNF512B, EDC4, TAAR3P, PCSK1N, MAPK8IP3, PHOX2B, PLA2G2E, RUFY3, EXOSC2, MPP2, NUDT7, ZNF587, UBB, CELA3B, GTF3C1, ARMC6,
STK25, DGCR5, GNB3, SFI1, H2AC16, CASR, PPEF1, PEX26, PAIP1, CSNK1D, DVL1, PCDHGA11, HMGXB4, SF1, SREK1IP1, TULP4, RAMP3, SYN2, PAK5, SLC4A8, UBE2O, IFNA17, NISCH, SLC6A1, ZNF668,
EPO, NAALAD2, MAP3K19, AMOT, CSH2, BBS7, SLC6A2, SARM1, CDC14A, CTNND2, TMEM163, ACVR1B, DPF1, SPTAN1, OR3A1, RPL27, KCND3, DNAJC11, TIMM22, PCYT1B, SCRG1, ANKRD53, PRRC2B, ADH1A, TENM4,
SSBP3, SLC35E1, HOXB1, CLCN6, HBBP1, GATA2, MARCKSL1, MAZ, CRYGD, GRIA3, IFNA14, KIF1B, BSN, RAPGEF1, KCNE2, UBE4B, CNKSR2, DGCR11, NSUN6, SDF2L1, TMEM92, RUSC2, DDX17, FAM153A, TOP3A,
ORC6, PDE11A, GATA3, LZTR1, JUND, KIAA1217, GNAI3, RIMS3, PLCG1, CASC3, UBAP2L, STRA6, PIAS4, AGAP2, GATA1, LEPROTL1, SUV39H2, PITPNB, CACNB1, HYOU1, KDM8, WIZ, SHMT2, FSD1, ATP6V0B,
RFNG, VIPR2, THRA, MYH8, PEX14, DIABLO, RET, NKIRAS2, GPATCH3, MLLT11, SCO2, CAMSAP2, TAOK2, ST8SIA2, NRIP2, PDCL, POLR3D, KHDRBS2, CACNG4, USP11, PPP1R13B, ZNF440, HTT, OR1A2, TERF2IP,
HCRTR1, NAA40, TANC2, PCDHB17P, KCNJ5, CEP170, PWWP2A, CAMK2A, HERC2, CROCC, RUNDC3B, OPRM1, HDLBP, ARL15, PHF21A, TRIM66, SYN1, MYL6B, FGF3, ZNF343, DCSTAMP, PRR14, SCT, IGHMBP2, NAA16,
ZNF142, ARHGDIA, AMPD2, STMN4, CDK5R2, AQP6, SIGLEC1, MYCN, DBN1, HMGB1, DUX1, SPTBN4, HPSE2, FBXW4P1, TMEM94, GCAT, CHRNA3, GNAS, PPT2, LDB1, MYCNOS, RBFOX1, HEYL, MYL2, CTAG2,
PLG, DNAH7, GPR162, GBF1, FKRP, GRM1, SMARCB1, CYP2D6, CDK3, R3HDM2, ALOXE3, CDIPT, CRB1, FZR1, TAF11, PKD1, CHD4, SUMO2, GNRHR, LILRA1, ULK4, TUBB3, RMDN3, TBKBP1, CHAC1,
MYOC, SIX2, TBX10, CXCR6, C2CD2L, HHCM, EIF4G3, INSRR, GRIK2, KHSRP, PHKG1, MORF4L1, PSMD13, POLR2A, FKBP8, COLQ, POMT1, MAPK8, BTBD8, RPS15A, ROCK1, LILRB2, CDC42BPB, H3C11, ACRV1,
BICRA, SMARCC2, L1CAM, GDAP2, GABRG3, SRRT, CHRND, POLR1B, TSSC4, ASXL1, HCRT, BMP7, MAPK12, FBXW12, BIN1, GRIN2B, HTR1B, NAV1, LPAL2, PNLIP, SEC61A2, SCML2, SLC4A1, WDR25, HAUS2,
OGFOD1, TMEFF1, TRERF1, EXTL3, LINS1, RPAP1, FXYD6, TSPYL4, H4C6, DBT, NBR2, DROSHA, DNAH3, NOMO3, PER1, KIF17, SLC26A10P, DNAI4, PLPPR2, IGSF9B, ARHGAP33, SMR3A, PITX3, REM1, SSTR2,
ADSL, CLCNKB, H2AC15, ENO2, NEFH, LINC02249, PRDM8, FLT4, CRMP1, BCORL1, LINC00652, ABCC10, MICALL1, CD160, DCTN1, AP1B1, APOBEC2, TEX12, MAST1, NONO, KIAA0408, GRK5, DAB1, YJU2B, MUM1,
HAND1, BRD1, TCF15, CMKLR1, KCNC1, FASN, RAC3, SOX11, CYP2U1, KLHL26, CALCB, STATH, SEC14L4, LGI1, CDC25B, GPR15, ASIC1, ZNF592, TUBB2A, SUSD5, HAO2, RAD54L2, RND2, RPL39, EWSR1,
RIMBP2, CELA2A, MEX3D, VPS4A, TFAP4, SLC25A14, NCDN, EPB41L4A, LMO1, UNC5C, HLX, BRD9, TFDP3, CAPN10, SIAH1, CACNA1B, SP2, LRIT1, RNF5, BMP15, NANOG, ZNF749, SIX3, TLX3, ATP2B3,
NEU3, PLEKHA5, DLGAP2, SYT11, TIMM44, ROBO2, MCF2, ASCL3, CR1, GPR4, ZC3H7B, UBOX5, MAB21L1, MTMR3, KLHL29, SVEP1, CLSPN, EPN2, PRDM12, SETDB1, SHC3, PDE4C, FLCN, VPS33B, GTPBP1,
RPL13

Low expression (234):
TMEM109, USP12, NFS1, CTBS, CEP63, RNF13, PIGB, SYNGR2, CALCOCO2, PCNP, CNOT6, EXOC2, SDHD, ARMC1, MED7, RINT1, HERC4, FDX1, ZNF706, NR2C2, SOS2, STK16, ARPC3, PDCD10, NDUFB5,
WWP1, NUP42, PPP2CA, NAA30, RAP2B, MTERF3, VDAC1, TCFL5, SELENOT, RHOA, PLA2G12A, ZMYM6, HSPA4, EMC8, HIGD1A, RAB27A, MRS2, IARS2, POLD4, SRP54, GTF2F2, RMDN1, SLC25A40, TTC27, ANKRA2,
MRPS12, MRPL19, PWP1, USP25, NDUFA2, ELAVL1, GMPS, ATG3, UQCRFS1, ELP4, METTL5, POP4, NR1H2, CDYL, CCDC28A, HSD17B12, MBNL1, AIMP1, DLG1, NDUFV2, UBE3B, TTC1, DNAJB6, TDP2, ACTR2,
RBM12, ALDH6A1, RAD54B, ZNF16, TRAM1, CASP6, BTRC, RPP40, PSMD6, SEPTIN10, NUP155, CHMP2A, ZNF117, TOR1AIP1, ACP6, ATG5, ANKHD1, KIF18A, DHRS4, IRAK4, PEX7, NPC2, DDB2, CSNK2B, KPNA4,
MRPS22, STAM2, GLUD1, MRPL22, RCAN1, FAF2, PSMA3, AZIN1, P2RX4, GPN3, NDUFA10, MBD5, EFCAB14, TANK, DOP1B, PAK2, SLC50A1, PRPS2, NME6, TMOD3, OXSM, CFLAR, TRADD, WDR1, ELOC,
LRIG2, NFE2L2, PEX2, ZNF277, HSD17B8, PLEKHF2, GSN, GUF1, IFT27, CCNH, ADAM9, DPY19L4, SHANK2, DECR1, COPS5, ACAP2, ASTE1, AP4S1, EEF1AKMT3, KCTD9, USP16, ZNF654, WASHC4, CHCHD7, PARP4,
MCUB, RIN3, SENP2, COQ2, LAP3, UNC50, SPCS1, SYNJ2, NMD3, DSTYK, ACOT13, QARS, MRPS28, SUCLG2, IFI44, RNF103, PFKL, NMI, CYB5R4, RNF139, SLC25A12, PPP2R2D, COPB2, ATG16L1, ADIPOR1,
SEC24B, ASAP1, YES1, ETF1, NCK1, OSBPL11, BLVRB, MRPL13, TESK2, KIF23, PPCS, ETFDH, CDC50A, SNAP23, SNX13, OSGIN2, PLPBP, STX7, RAB9A, IFI30, CD2AP, ITFG1, SPTLC2, SIAH2, IMPA2,
FUCA1, PIK3R4, IFNGR1, ANAPC1, PPP1R2, MCCC1, TRIP12, SLC9A1, COMMD10, CRYL1, ARPC1A, GM2A, PSMG2, SDHB, MOB1A, SYNJ2BP, BTD, UQCRB, ACTR3, METTL8, KDSR, HLA-DMA, FOXJ2, GDE1, SGMS1,
DCAF6, NXT2, MIPEP, PURA, SLBP, MAPK9, ERP44, STT3A, LNPEP
